Organism: Homo sapiens
Source: Harmonizome dataset Tabula Sapiens Gene-Cell Associations
Set type: cell type
Association: gene-cell type associations by differential expression of gene across cell types
Measurement: gene expression by RNA-seq

Genes (100):
- CXCL8 (C-X-C motif chemokine ligand 8)
- INSIG1 (insulin induced gene 1)
- C5AR1 (complement C5a receptor 1)
- PRPS2 (phosphoribosyl pyrophosphate synthetase 2)
- NEFH (neurofilament heavy chain)
- HBA2 (hemoglobin subunit alpha 2)
- SLC8A1 (solute carrier family 8 member A1)
- CSTB (cystatin B)
- FBN2 (fibrillin 2)
- MYH7B (myosin heavy chain 7B)
- PYGM (glycogen phosphorylase, muscle associated)
- RAB11FIP3 (RAB11 family interacting protein 3)
- SLC25A4 (solute carrier family 25 member 4)
- TNIP3 (TNFAIP3 interacting protein 3)
- LPCAT1 (lysophosphatidylcholine acyltransferase 1)
- MLLT11 (MLLT11 transcription factor 7 cofactor)
- ACP5 (acid phosphatase 5, tartrate resistant)
- C1QB (complement C1q B chain)
- MYBPC3 (myosin binding protein C3)
- GSTM3 (glutathione S-transferase mu 3)
- PFKP (phosphofructokinase, platelet)
- AKR1B1 (aldo-keto reductase family 1 member B)
- EMC10 (ER membrane protein complex subunit 10)
- CCL20 (C-C motif chemokine ligand 20)
- CSTA (cystatin A)
- SEMA6B (semaphorin 6B)
- ALDH1B1 (aldehyde dehydrogenase 1 family member B1)
- S100P (S100 calcium binding protein P)
- LRRK2 (leucine rich repeat kinase 2)
- NKX3-1 (NK3 homeobox 1)
- CRYL1 (crystallin lambda 1)
- GCHFR (GTP cyclohydrolase I feedback regulator)
- PPP1R12B (protein phosphatase 1 regulatory subunit 12B)
- SNTA1 (syntrophin alpha 1)
- FADS2 (fatty acid desaturase 2)
- MARCO (macrophage receptor with collagenous structure)
- FDX1 (ferredoxin 1)
- CSF3 (colony stimulating factor 3)
- NFKB1 (nuclear factor kappa B subunit 1)
- ORM1 (orosomucoid 1)
- TREM1 (triggering receptor expressed on myeloid cells 1)
- SERPINE2 (serpin family E member 2)
- IL1B (interleukin 1 beta)
- LYPD3 (LY6/PLAUR domain containing 3)
- FCN1 (ficolin 1)
- MDH1 (malate dehydrogenase 1)
- C1QA (complement C1q A chain)
- ESR1 (estrogen receptor 1)
- RAMP1 (receptor activity modifying protein 1)
- COL1A1 (collagen type I alpha 1 chain)
- C5 (complement C5)
- TMEM158 (transmembrane protein 158)
- DUSP4 (dual specificity phosphatase 4)
- MRC1 (mannose receptor C-type 1)
- CXCL5 (C-X-C motif chemokine ligand 5)
- IL1R2 (interleukin 1 receptor type 2)
- TMEM88 (transmembrane protein 88)
- PDLIM5 (PDZ and LIM domain 5)
- TNFAIP6 (TNF alpha induced protein 6)
- FTL (ferritin light chain)
- SHMT1 (serine hydroxymethyltransferase 1)
- MMP9 (matrix metallopeptidase 9)
- KBTBD11 (kelch repeat and BTB domain containing 11)
- CXCL1 (C-X-C motif chemokine ligand 1)
- S100A9 (S100 calcium binding protein A9)
- LYVE1 (lymphatic vessel endothelial hyaluronan receptor 1)
- CCDC28B (coiled-coil domain containing 28B)
- FASN (fatty acid synthase)
- KCNJ15 (potassium inwardly rectifying channel subfamily J member 15)
- TESC (tescalcin)
- STAB1 (stabilin 1)
- SLC16A1 (solute carrier family 16 member 1)
- MS4A4A (membrane spanning 4-domains A4A)
- G0S2 (G0/G1 switch 2)
- MFSD2A (MFSD2 lysolipid transporter A, lysophospholipid)
- TRIM24 (tripartite motif containing 24)
- SEC61A2 (SEC61 translocon subunit alpha 2)
- MLF1 (myeloid leukemia factor 1)
- SUCLG1 (succinate-CoA ligase GDP/ADP-forming subunit alpha)
- CXCL3 (C-X-C motif chemokine ligand 3)
- IRAK2 (interleukin 1 receptor associated kinase 2)
- SIPA1L2 (signal induced proliferation associated 1 like 2)
- LACTB2 (lactamase beta 2)
- FOLR2 (folate receptor beta)
- QDPR (quinoid dihydropteridine reductase)
- IFI6 (interferon alpha inducible protein 6)
- S100A8 (S100 calcium binding protein A8)
- AGFG2 (ArfGAP with FG repeats 2)
- XRCC4 (X-ray repair cross complementing 4)
- BNIP3 (BCL2 interacting protein 3)
- SERPINA1 (serpin family A member 1)
- GAMT (guanidinoacetate N-methyltransferase)
- ARID3A (AT-rich interaction domain 3A)
- ATP2A2 (ATPase sarcoplasmic/endoplasmic reticulum Ca2+ transporting 2)
- SCD (stearoyl-CoA desaturase)
- FCER1G (Fc epsilon receptor Ig)
- PEPD (peptidase D)
- CTSH (cathepsin H)
- ELP5 (elongator acetyltransferase complex subunit 5)
- CHCHD10 (coiled-coil-helix-coiled-coil-helix domain containing 10)

Set: Large_Intestine-neutrophil
neutrophil from large intestine associated with CL_0000775 (Tabula Sapiens)
